Organism: Homo sapiens
Source: Enrichr library Rummagene transcription factors
Set type: gene sets mined from supplementary tables of open-access papers
Resource: https://rummagene.com/

Genes (29):
ADM, ANGPT2, ARRDC3, BAG3, CRYAB, DEPP1, DNAJB1, DNAJB4, EMP1, FCGR3A, FCGR3B, FOS, FOSL1, GADD45B, GADD45G, HILPDA, HMOX1, HSPA1A, HSPA1B, HSPB1, HSPH1, MAFF, PLIN2, POU4F1, RGS1,
SERPINH1, SLC14A1, SOCS3, ZC3H12A

Gene list: PMC8554124-DataSheet4.XLSX-17-HOXC10 HOXC10
Study: PMC8554124
